# Germinal Center

Organism: Homo sapiens
Source: miEAA, miRWalk Organs mature

microRNAs (2):
hsa-miR-127-3p, hsa-miR-155-5p
